GO term: biosynthetic process
Species: Nakaseomyces glabratus CBS 138
Database: Gene Ontology annotations
Description: A cellular process consisting of the biochemical pathways by which a living organism synthesizes chemical substances. This typically represents the energy-requiring part of metabolism in which simpler substances are transformed into more complex ones.
Identifier: GO:0009058
Synonyms: anabolism; biosynthesis; synthesis
Parent terms: is a metabolic process
Child terms with annotated genes: lipid biosynthetic process (58); peptidyl-hypusine biosynthetic process (1); amino acid biosynthetic process (35); macromolecule biosynthetic process (771); nucleoside triphosphate biosynthetic process (6); deoxyribonucleoside diphosphate biosynthetic process (2); amine biosynthetic process (4); carbohydrate biosynthetic process (15); tetrapyrrole biosynthetic process (8); nucleobase-containing compound biosynthetic process (287); modified amino acid biosynthetic process (9); indole-containing compound biosynthetic process (2); hormone biosynthetic process (1); pteridine-containing compound biosynthetic process (7); flavin-containing compound biosynthetic process (8); peptide biosynthetic process (2); metabolic compound salvage (8); sulfur compound biosynthetic process (17); small molecule biosynthetic process (85); nucleobase biosynthetic process (9); aldehyde biosynthetic process (3); phytochelatin biosynthetic process (1); purine-containing compound biosynthetic process (28); pyridine-containing compound biosynthetic process (6); pyrimidine-containing compound biosynthetic process (13); organophosphate biosynthetic process (69); carbohydrate derivative biosynthetic process (81)
Aspect: biological process
Further genes annotated only to more specific terms: 945
Evidence codes: IEA electronic annotation

Genes annotated directly: acts upstream of or within, IEA (30):
- CAGL0J08316g
- CAGL0H06523g
- CAGL0G00352g
- ARO3 (3-deoxy-7-phosphoheptulonate synthase ARO3)
- AAT1 (aspartate transaminase AAT1)
- MET7 (tetrahydrofolate synthase)
- ARO8 (bifunctional 2-aminoadipate transaminase/aromatic-amino-acid:2-oxoglutarate transaminase)
- BNA3 (kynurenine--oxoglutarate transaminase)
- PSA1
- ARO9 (aromatic-amino-acid:2-oxoglutarate transaminase)
- CAGL0D01892g
- CAGL0G05071g
- CAGL0G00440g
- CAGL0J04554g
- CAGL0F02761g
- CAGL0F08723g
- CAGL0C01243g
- TRP2 (anthranilate synthase TRP2)
- YEY2 (2-aminoadipate transaminase)
- FOL3 (dihydrofolate synthase)
- CAGL0E02871g
- CAGL0M10934g
- CAGL0C01573g
- CAGL0A01023g
- CAGL0C01221g
- CAGL0L12254g
- CAGL0J00561g
- CAGL0B00638g
- CAGL0B04015g
- HEM1 (5-aminolevulinate synthase)
